cellular response to glucose stimulus (GO:0071333)
Mus musculus, miEAA, GO Annotations mature

microRNAs (1):
mmu-let-7g-5p
